BCKDK
Homo sapiens, Harmonizome dataset Kinase Library Serine Threonine Kinome Atlas

branched chain ketoacid dehydrogenase kinase. The branched-chain alpha-ketoacid dehydrogenase complex (BCKD) is an important regulator of the valine, leucine, and isoleucine catabolic pathways. The protein encoded by this gene is found in the mitochondrion, where it phosphorylates and inactivates BCKD. Several transcript variants encoding different isoforms have been found for this gene. [provided by RefSeq, Dec 2012] (NCBI Entrez Gene Database, 10295)

Set type: kinase
Association: substrate-kinase associations from high-thorughput phosphoproteomics data
Measurement: protein phosphorylation by PSPA

Genes (100):
KIF20B, PKP1, PGAM2, MADD, ARFGAP2, NR3C2, RBM14, IFT140, ZNF326, NEO1, KLF13, EHBP1, NF1, TIAM1, REL, RBMX, MYCT1, ARHGAP11A, LBR, PGAM1, EML4, ARHGAP35, OSBPL9, RIPOR2, AZI2,
GSPT1, FOXK1, TBC1D9, FRMD4A, HJURP, HSPA8, TTK, SHROOM3, PROX1, AHNAK2, HOXC11, FOXK2, MIGA1, PPM1K, OAS2, UBAP2, RC3H2, IRF7, TMA16, NAA35, CCNT1, SLC9A6, ID2, SASH1, EFNB3,
INPP4A, MYCBP2, DSP, SYNPO, ATAD5, TMEM209, CNKSR1, NUP98, DENND4B, RBMXL1, ARHGAP29, MAP7, SRSF11, XIRP2, ANKS1A, ABLIM1, EEIG1, PDHA2, PDHA1, NCOA3, FRYL, FANCM, HOXA5, AFF4, LMNA,
TMCC3, SDHA, TARDBP, ACAP2, KIF1C, RBM15B, CIRBP, EPHB4, DCLRE1A, LGALSL, RRP15, FOXO3, TRPM7, LCP1, ZHX1, PDCD4, PRUNE1, HDLBP, FOXO1, BMP2K, CTNND2, HECW2, PUM1, NOS1, BRCA1
